Organism: Mus musculus (genes given as human orthologs)
Source: Harmonizome dataset MPO Gene-Phenotype Associations
Set type: phenotype
Association: gene-phenotype associations from phenotyping studies of knockout mice
Measurement: association by various assays depending on phenotype

Genes (8):
- AK7 (adenylate kinase 7)
- ALDH1A3 (aldehyde dehydrogenase 1 family member A3)
- CHD7 (chromodomain helicase DNA binding protein 7)
- DPCD (deleted in primary ciliary dyskinesia homolog (mouse))
- KIF27 (kinesin family member 27)
- NME5 (NME/NM23 family member 5)
- TBX22 (T-box transcription factor 22)
- ULK4 (unc-51 like kinase 4)

Gene set: abnormal internal nares morphology
any structural anomaly of the portion of the opening of the nasal cavity into the nasal pharynx (Mammalian Phenotype Ontology, MP_0002236)
Link: http://www.informatics.jax.org/searches/Phat.cgi?id=MP:0002236
